Organism: Drosophila melanogaster
Source: Alliance of Genome Resources disease annotations
Evidence codes: IEA electronic annotation

Associated genes (1):
- Cep135 (Centrosomal protein 135kDa): implicated via orthology, IEA based on CEP135 (Hsa)

Disease: primary autosomal recessive microcephaly 8
A primary autosomal recessive microcephaly that has material basis in homozygous or compound heterozygous mutation in the CEP135 gene on chromosome 4q.
Identifier: DOID:0070282
Synonyms: CEP135-RELATED CONDITION; MCPH8
Parent terms: is a autosomal recessive primary microcephaly
